Curated Gene Ontology annotations of one organism
Evidence codes: ISS sequence or structural similarity

symbiont-mediated suppression of host toll-like receptor signaling pathway (biological process, GO:0039722)
- O90369 (Structural polyprotein): involved in, ISS

host cell Golgi apparatus (cellular component, GO:0044177)
- O90369: located in, ISS

host cell cytoplasm (cellular component, GO:0030430)
- O90368 (Polyprotein P1234): located in, ISS
- O90369: located in, ISS

host cell cytoplasmic vesicle membrane (cellular component, GO:0044162)
- O90368: located in, ISS

host cell endoplasmic reticulum (cellular component, GO:0044165)
- O90369: located in, ISS

host cell nucleus (cellular component, GO:0042025)
- O90368: located in, ISS

host cell plasma membrane (cellular component, GO:0020002)
- O90368: located in, ISS
- O90369: located in, ISS

virion membrane (cellular component, GO:0055036)
- O90369: located in, ISS

ATP hydrolysis activity (molecular function, GO:0016887)
- O90368: enables, ISS

mRNA 5'-triphosphate monophosphatase activity (molecular function, GO:0140818)
- O90368: enables, ISS

poly(A) RNA polymerase activity (molecular function, GO:1990817)
- O90368: enables, ISS

ribonucleoside triphosphate phosphatase activity (molecular function, GO:0017111)
- O90368: enables, ISS

Organism: O'nyong-nyong virus strain SG650
